Organism: Gallus gallus
Source: Gene Ontology annotations
Aspect: cellular component
Evidence codes: IBA biological aspect of ancestor; IEA electronic annotation; ISS sequence or structural similarity

Genes annotated directly (5):
- ARHGAP25 (Rho GTPase activating protein 25): is active in, IBA | located in, IEA
- BIN2 (bridging integrator 2): colocalizes with, IBA
- MEGF10 (multiple EGF like domains 10): is active in, IBA | located in, IEA
- MYO1G (myosin IG): located in, IEA; ISS
- RAB11FIP2 (RAB11 family interacting protein 2): is active in, IBA | located in, IEA

Genes annotated directly: located in, IEA (10):
TLR4, ANXA1, RAB31, RAC1, SH3BP1, PEAR1, ARHGAP12, SYT11, A0A8V0XYT9, RACK1

GO term: phagocytic cup
An invagination of the cell membrane formed by an actin dependent process during phagocytosis. Following internalization it is converted into a phagosome.
Identifier: GO:0001891
Parent terms: is a cellular anatomical structure; part of plasma membrane
